# congenital myasthenic syndrome 8

Organism: Mus musculus
Source: Alliance of Genome Resources disease annotations
Evidence codes: IEA electronic annotation; TAS traceable author statement

A congenital myasthenic syndrome characterized by autosomal recessive inheritance of prominent defects of both the pre- and postsynaptic regions and muscle weakness that has material basis in homozygous or compound heterozygous mutation in the AGRN gene on chromosome 1p.

Associated genes (1):
- Agrn (agrin): implicated, TAS (Agrn<nmf380>) PMID:21890498 | implicated via orthology, IEA based on AGRN (Hsa)

Identifier: DOID:0110657
Synonyms: CMS8; CMSPPD; congenital myasthenic syndrome 8 with pre- and postsynaptic defects; congenital myasthenic syndrome due to agrin deficiency; congenital myasthenic syndrome, with pre- and postsynaptic defects
Parent terms: is a autosomal recessive disease; is a congenital myasthenic syndrome
